# Apparent mineralocorticoid excess

Organism: Homo sapiens
Source: Enrichr library Rare Diseases AutoRIF Gene Lists
Set type: genes associated with a disease
Resource: https://amp.pharm.mssm.edu/geneshot/

Genes (51):
- ACE (angiotensin I converting enzyme)
- ADIPOQ (adiponectin, C1Q and collagen domain containing)
- ADRB2 (adrenoceptor beta 2)
- AIRE (autoimmune regulator)
- AQP2 (aquaporin 2)
- AQP3 (aquaporin 3 (Gill blood group))
- AQP4 (aquaporin 4)
- ASL (argininosuccinate lyase)
- ATM (ATM serine/threonine kinase)
- AVPR2 (arginine vasopressin receptor 2)
- BCR (BCR activator of RhoGEF and GTPase)
- CFTR (CF transmembrane conductance regulator)
- CGA (glycoprotein hormones, alpha polypeptide)
- CLC (Charcot-Leyden crystal galectin)
- CLCNKB (chloride voltage-gated channel Kb)
- CRP (C-reactive protein)
- CTNS (cystinosin, lysosomal cystine transporter)
- CUL3 (cullin 3)
- CYP11B1 (cytochrome P450 family 11 subfamily B member 1)
- CYP11B2 (cytochrome P450 family 11 subfamily B member 2)
- CYP17A1 (cytochrome P450 family 17 subfamily A member 1)
- CYP21A2 (cytochrome P450 family 21 subfamily A member 2)
- DBP (D-box binding PAR bZIP transcription factor)
- DCT (dopachrome tautomerase)
- EBP (EBP cholestenol delta-isomerase)
- FH (fumarate hydratase)
- FKBP5 (FKBP prolyl isomerase 5)
- GAA (alpha glucosidase)
- H6PD (hexose-6-phosphate dehydrogenase/glucose 1-dehydrogenase)
- HIRA (histone cell cycle regulator)
- HSD11B1 (hydroxysteroid 11-beta dehydrogenase 1)
- HSD11B2 (hydroxysteroid 11-beta dehydrogenase 2)
- ITCH (itchy E3 ubiquitin protein ligase)
- KLHL3 (kelch like family member 3)
- LOX (lysyl oxidase)
- MAL (mal, T cell differentiation protein (MAL blood group))
- NES (nestin)
- NOS3 (nitric oxide synthase 3)
- NR3C2 (nuclear receptor subfamily 3 group C member 2)
- POMC (proopiomelanocortin)
- PTGS2 (prostaglandin-endoperoxide synthase 2)
- PTH (parathyroid hormone)
- RET (ret proto-oncogene)
- SCNN1B (sodium channel epithelial 1 subunit beta)
- SLC12A2 (solute carrier family 12 member 2)
- SLC12A3 (solute carrier family 12 member 3)
- SLC14A2 (solute carrier family 14 member 2)
- SRD5A2 (steroid 5 alpha-reductase 2)
- TYR (tyrosinase)
- WNK1 (WNK lysine deficient protein kinase 1)
- WNK4 (WNK lysine deficient protein kinase 4)
